Set: Abnormal Hippocampus Physiology MP:0012006
Species: Mus musculus
Database: Enrichr library MGI Mammalian Phenotype Level 4 2024
Set type: genes associated with a phenotype
Resource: http://www.informatics.jax.org/

Genes (10):
- Rbfox3 (RNA binding protein, fox-1 homolog (C. elegans) 3)
- Mecp2 (methyl CpG binding protein 2)
- Nlgn2 (neuroligin 2)
- Dcaf11 (DDB1 and CUL4 associated factor 11)
- Xpo4 (exportin 4)
- Mir501 (microRNA 501)
- Gabbr2 (gamma-aminobutyric acid type B receptor subunit 2)
- Hprt1 (hypoxanthine phosphoribosyltransferase 1)
- Atp1a2 (ATPase, Na+/K+ transporting, alpha 2 polypeptide)
- Syn2 (synapsin II)
